Organism: Saccharomyces cerevisiae S288C
Source: Gene Ontology annotations
Aspect: biological process
Evidence codes: IEA electronic annotation

Genes annotated directly (3):
- AQR1 (Aqr1p): involved in, IEA
- QDR2 (cation transporter): involved in, IEA
- QDR3 (Qdr3p): involved in, IEA

GO term: threonine transport
The directed movement of threonine, (2R*,3S*)-2-amino-3-hydroxybutanoic acid, into, out of or within a cell, or between cells, by means of some agent such as a transporter or pore.
Identifier: GO:0015826
Parent terms: is a neutral amino acid transport; is a carboxylic acid transport; is a nitrogen compound transport
